GO term: nuclear membrane
Species: Candida tropicalis MYA-3404
Database: Gene Ontology annotations
Description: Either of the lipid bilayers that surround the nucleus and form the nuclear envelope; excludes the intermembrane space.
Identifier: GO:0031965
Parent terms: is a organelle membrane; part of nuclear envelope
Aspect: cellular component
Evidence codes: IEA electronic annotation

Genes annotated directly (2):
- CTRG_00357 (uncharacterized protein): located in, IEA
- CTRG_05713 (uncharacterized protein): located in, IEA
